positive regulation of protein transport
Homo sapiens, miEAA, miRPathDB GO Biological process mature

microRNAs (17):
- hsa-miR-1-3p
- hsa-miR-125a-5p
- hsa-miR-126-3p
- hsa-miR-143-3p
- hsa-miR-146a-5p
- hsa-miR-155-3p
- hsa-miR-200a-3p
- hsa-miR-203a-3p
- hsa-miR-22-3p
- hsa-miR-223-3p
- hsa-miR-27a-3p
- hsa-miR-29a-3p
- hsa-miR-29b-3p
- hsa-miR-451a
- hsa-miR-550a-3p
- hsa-miR-574-3p
- hsa-miR-9-5p
